Organism: Xenopus tropicalis
Source: Gene Ontology annotations
Aspect: cellular component
Evidence codes: IBA biological aspect of ancestor

Genes annotated directly (1):
- trdn (triadin): is active in, IBA

GO term: junctional sarcoplasmic reticulum membrane
The part of the sarcoplasmic reticulum membrane that contains calcium release channels, is devoted to calcium release and is juxtaposed to transverse tubule membrane. The junctional sarcoplasmic reticulum membrane consists of the junctional region of the terminal cisterna membrane.
Identifier: GO:0014701
Parent terms: is a sarcoplasmic reticulum membrane
